Organism: Homo sapiens
Source: Harmonizome dataset DISEASES Text-mining Gene-Disease Association Evidence Scores 2025
Set type: disease
Association: gene-disease associations from automated text-mining of biomedical literature
Measurement: association by text-mining

Genes (473):
HBE1, HBB, CYB5R3, BCL11A, HBD, CYB5R5, CYB5R4, CYB5R2, CYB5R1, KLF1, HBQ1, G6PD, HBG1, H6PD, HBA2, HBA1, CYB5A, HBG2, EPO, HBS1L, CD34, HAMP, CYB5B, GATA1, TFRC,
HP, GYPA, ZBTB7A, PSMA7, MYB, ALB, CRP, AHSP, INS, HBZ, SOX6, HPX, MB, KITLG, GPT, PKM, CSF3, LDB1, PPP1R12C, EPOR, TMPRSS6, F2, HFE, RHD, IL6,
SPTA1, LDB2, PKLR, FYB1, IL3, F3, ALAS2, EPB42, TNF, EPB41, RHCE, CD4, SPTB, TFR2, SMARCB1, HJV, TAL1, ANK1, SLC4A1, ZNF410, ITGA2B, CCR5, MIPEP, BPGM, NR2C2,
CD19, PIEZO1, THPO, PTPRC, LMO2, KEL, FLT3LG, HMOX1, SELP, NOS3, GYPB, XDH, ZFPM1, BLVRB, CD8A, IL1B, UGT1A1, ACE, SLC11A2, F9, CFTR, VWF, ERFE, SLC40A1, GATAD2A,
IL2RG, HLA-A, ADA, KIT, ORM1, GATA2, DNMT1, EIF2AK1, ORM2, MAOA, LYAR, VCAM1, CHD4, IFNG, GPT2, JAK2, ACE2, SCARB2, SCARB1, UGT1A6, GPX7, GPX5, GPX6, GPX8, CD36,
GPX2, UGT1A10, EDN1, THY1, UGT1A4, UGT1A8, ARG2, GYPE, GPX3, UGT1A7, GSR, CYGB, DPP4, TP53, IL10, LY6G6D, HDAC9, CYBRD1, PRDX2, SMN2, SMN1, ICAM1, OR51B6, CYCS, CDAN1,
ARG1, IDUA, NQO1, PDE5A, NFE2, PDS5B, OR51V1, CYP2D6, KDM1A, CD59, PPIG, ACTB, FAM234A, CYP2C9, PDE7B, CXCL8, SELE, EPAS1, HDAC1, REN, IL1A, HBM, CD33, MAOB, CP,
GAPDH, PGK2, CD38, ICAM4, CD46, IL2, TGFB1, FECH, HDAC2, SERPINC1, FOXG1, TLR4, ACKR1, HMGA2, HLA-B, CSF2, HIF1A, PXDN, KLF10, CD55, PXDNL, IFNA1, CD40LG, CDA, CYP3A4,
CD47, CYBB, ZNF629, ZNF501, ZNF763, ZNF44, ATP4A, ZNF436, ATP12A, NGB, FCGR3B, SLC2A1, ZNF569, EGLN1, BMP6, NR2F2, ACO1, OR52A1, SEC23B, ENTPD1, DNMT3A, NOS2, GCG, DMD, GDF15,
GUF1, NOS1, FCGR3A, TXN, CYP2C19, MPO, TRIM58, CD163, SLC39A14, GYPC, ADAMTS13, COL17A1, SLCO2A1, DMTN, BCHE, APOL1, CXCR4, AMBP, KCNN4, CHTOP, RRM2B, H3C13, ABCC6, CCL2, PTH,
CD44, AGT, FLT3, CYP1A2, GDF11, MTOR, FTH1, BSG, PGK1, MTHFR, NR2C1, H3-5, H3-4, IREB2, IGF1, ABCB7, RUNX1, NPPB, OTC, H3C12, CEP290, HOXB4, CKM, FUT4, ESCO2,
STAT5A, H3-3B, IL4, B2M, NFKB1, SIN3A, STEAP3, PROCR, CKB, LTF, ESCO1, ZNF274, CD52, ADGB, DHFR, F8, LUC7L, MYC, CKMT2, CKMT1B, GJB2, THBD, PROM1, PRMT5, PHC3,
TPMT, MGAM, AKT1, HSPA4, DHFR2, MPL, BRCA1, HEPH, HAO2, STAT5B, HLA-C, KLF4, LCN2, SI, HDAC3, CASP3, HLA-DRB1, ADD2, RHAG, IL7, SERPINE1, BCAM, ABL1, ANXA5, BMP4,
SLC11A1, RAG2, NPRL3, KNG1, ITGB3, CYP2E1, ITGAM, PECAM1, GSTA1, IFNA2, ERVW-1, FN3K, JUN, BLVRA, CD6, CYP2B6, DNAH8, GGCX, PGF, DCLRE1C, PLAT, TFCP2, SERPINA1, TTR, PLG,
UROS, EEF1A1, MECOM, GPI, EIF2AK2, MAP3K5, NFE2L2, TRIM10, SLC25A38, CR1, WAS, IL18, CTCF, IKZF1, SRY, FTL, HPRT1, GSTM1, PARP1, NAT2, KEAP1, ENG, SOX2, DST, CXCL10,
FREM3, F7, STOM, PIK3C2A, STAT3, IDS, IFNA17, FH, CD28, BRCA2, TPI1, RET, HMOX2, FLVCR1, SYK, ADD1, C3, FMR1, PAH, ADD3, PAX8, FXN, RPP30, SLC14A1, FAH,
IFNL3, POMC, CALML4, CALML6, ATAD1, CALML5, CALML3, FOXO3, OR51B2, EEF1A2, CALM3, ITGB2, NCAM1, SELL, DEFB127, ALDH8A1, APP, SAR1A, PIK3CA, SPN, RCOR1, GSTA5, PCSK9, MGMT, ABCB6,
RAG1, CXCL12, TNFRSF8, PIK3CB, SCN2A, SELPLG, PIK3CD, CD27, PIK3CG, ITGA4, IFNB1, CYP17A1, IFNA14, BMPR2, IFNA5, PPP1R15B, BCL2, IFNA4, ERVFRD-1, ERV3-1, LDLR, TFCP2L1, KLF3, FGF2, MYH14,
GH2, PIGA, IFNA16, FOXP3, LRP1, IFNA10, IFNA21, CCL3, GLP1R, IFNA8, IFNA7, TFPI, TMEM102, ALAD, IFNA6, PF4, NDUFAF3, IFNA13, RBBP4, GSTP1, CEL, MANEAL, MECP2

Gene set: Hemoglobinopathy
